Regulator: SMAD3 (SMAD family member 3)
Species: Homo sapiens
Database: RegNetwork

Targets (245):
ACTB, ACVR1, ACVR1C, AHR, AKR1B1, AKT1, ANAPC10, ANGPTL4, ANK3, ANKRD1, APOB, APOC3, AR, AREG, ARHGEF6, ART4, ATF2, ATF3, AXIN1, AXIN2, BAMBI, BCL2L1, BGLAP, BRCA1, BRCA2,
BTRC, CAMK2G, CCL2, CCND2, CDC16, CDC25A, CDC27, CDK2, CDK4, CDKN1A, CDKN2B, CEBPB, CFDP1, CLASRP, COL3A1, COL6A1, COL6A3, COL7A1, CREBBP, CSH2, CTCF, CTNNB1, CUL1, CXXC5, CYP11A1,
CYP17A1, CYP7A1, DAB2, DACH1, DDX5, DOK1, DSPP, DVL1, E2F4, E2F5, EBI3, EDN1, EID2, EIF4ENIF1, EP300, EPAS1, EPB41, EPO, EPX, ERBIN, ESR1, ESR2, ETS1, FLNA, FOS,
FOXA2, FOXG1, FOXH1, FOXO1, FOXO3, FOXO4, FOXP3, FST, FSTL3, GADD45B, GGA1, GLI2, GLI3, GMEB1, GSC, GTF2IRD1, HEY1, HEYL, HGS, HIVEP1, HMGA2, HNF4A, HSPA4, IL37, JPH3,
JUN, JUNB, JUND, KAT2B, KDM2A, KMT2B, KPNB1, KRT10, KRT2, LAMC1, LEF1, LMNA, LTBP4, MAGI2, MAP3K7, MAPK1, MAPK14, MAPK3, MAPK8, MAPK9, MAX, MBD1, MCM3AP, MDM4, MECOM,
MED15, MEN1, MMP13, MMP9, MTF2, MXD1, MYC, MYO5B, MYOD1, NCOA6, NEDD9, NFYC, NOL3, NOTCH1, NOTCH4, NR3C1, NUP153, NUP214, PAEP, PAPPA, PARD3, PAX8, PCDH1, PEX6, PIAS3,
PIAS4, PITX2, PLAG1, PLAGL1, PML, POR, PPM1A, PPP2R1A, PRDM4, PRKAR1B, PRKAR2A, PRTN3, PSMD11, PTHLH, RAB38, RANBP9, RARG, RASD2, RASL12, RBL1, RBL2, RBX1, RIT1, RNF111, RPLP0,
RRAS2, RUNX2, RUNX3, SAP130, SERPINE1, SF3A1, SF3B2, SKI, SKIL, SKOR2, SKP1, SKP1P2, SMAD1, SMAD2, SMAD3, SMAD4, SMAD6, SMAD7, SMAD9, SMURF1, SMURF2, SNRNP70, SNW1, SP1, SPTBN1,
SQSTM1, SREBF2, SRY, ST6GALNAC2, STRAP, STUB1, SVEP1, TERT, TFDP1, TFE3, TGFB1, TGFB2, TGFB3, TGFBR1, TGFBR2, TGIF2, TGM2, TIMP1, TMED1, TNC, TNNC1, TOB1, TP53, TP73, TPM3,
TSC2, VDR, VEGFA, VIM, VIP, VSIR, WEE1, XRCC6, YBX1, ZBTB16, ZDHHC4, ZEB1, ZEB2, ZFP36, ZFYVE16, ZFYVE9, ZMYM2, ZNF329, ZNF8, ZNF83
